# Positive Regulation of miRNA Metabolic Process (GO:2000630)

Organism: Homo sapiens
Source: Enrichr library GO Biological Process 2026
Set type: genes annotated to a Gene Ontology biological process
Resource: http://www.geneontology.org/

Genes (54):
- GATA3 (GATA binding protein 3)
- TNF (tumor necrosis factor)
- STAT3 (signal transducer and activator of transcription 3)
- AR (androgen receptor)
- NFKB1 (nuclear factor kappa B subunit 1)
- NOTCH3 (notch receptor 3)
- KLF4 (KLF transcription factor 4)
- MRTFA (myocardin related transcription factor A)
- FOSL1 (FOS like 1, AP-1 transcription factor subunit)
- PRL (prolactin)
- FOXO3 (forkhead box O3)
- HRAS (HRas proto-oncogene, GTPase)
- HIF1A (hypoxia inducible factor 1 subunit alpha)
- JUN (Jun proto-oncogene, AP-1 transcription factor subunit)
- TP53 (tumor protein p53)
- IL10 (interleukin 10)
- SRF (serum response factor)
- MYB (MYB proto-oncogene, transcription factor)
- PNPT1 (polyribonucleotide nucleotidyltransferase 1)
- PDGFB (platelet derived growth factor subunit B)
- APLN (apelin)
- FOXA1 (forkhead box A1)
- EGFR (epidermal growth factor receptor)
- NR3C1 (nuclear receptor subfamily 3 group C member 1)
- ZC3H12A (zinc finger CCCH-type containing 12A)
- RELA (RELA proto-oncogene, NF-kB subunit)
- POU2F1 (POU class 2 homeobox 1)
- IL6 (interleukin 6)
- LIN28B (lin-28 RNA binding posttranscriptional regulator B)
- GATA2 (GATA binding protein 2)
- ZSWIM8 (zinc finger SWIM-type containing 8)
- AGT (angiotensinogen)
- MYCN (MYCN proto-oncogene, bHLH transcription factor)
- SREBF1 (sterol regulatory element binding transcription factor 1)
- MYC (MYC proto-oncogene, bHLH transcription factor)
- SMARCA4 (SWI/SNF related BAF chromatin remodeling complex subunit ATPase 4)
- PAX6 (paired box 6)
- FOS (Fos proto-oncogene, AP-1 transcription factor subunit)
- GNL3 (G protein nucleolar 3)
- ATOH8 (atonal bHLH transcription factor 8)
- EGR1 (early growth response 1)
- SMAD3 (SMAD family member 3)
- FGF2 (fibroblast growth factor 2)
- WT1 (WT1 transcription factor)
- TGFB2 (transforming growth factor beta 2)
- NOTCH2 (notch receptor 2)
- TGFB1 (transforming growth factor beta 1)
- MRTFB (myocardin related transcription factor B)
- SPI1 (Spi-1 proto-oncogene)
- PPARG (peroxisome proliferator activated receptor gamma)
- TEAD1 (TEA domain transcription factor 1)
- NGFR (nerve growth factor receptor)
- TERT (telomerase reverse transcriptase)
- ETS1 (ETS proto-oncogene 1, transcription factor)
